Organism: Schizosaccharomyces pombe
Source: PomBase single-locus phenotype annotations

Genes whose perturbation gives this phenotype (1):
- pfh1 (DNA repair and recombination protein): pfh1-L430P (amino_acid_mutation, Not assayed or wild type, gel electrophoresis) PMID:30053106; pfh1-delta21 (partial_amino_acid_deletion, Not assayed or wild type, gel electrophoresis) PMID:30053106; pfh1-L430A (amino_acid_mutation, Not assayed or wild type, gel electrophoresis) PMID:30053106; 1 more

Phenotype: abolished G-quadruplex DNA unwinding
A cellular process phenotype observed in the vegetative growth phase of the life cycle in which the unwinding of G-quadruplex DNA structures does not occur.
Identifier: FYPO:0006655
Synonyms: abolished G-quadruplex DNA unwinding during vegetative growth; abolished G-quartet DNA unwinding; abolished G4 DNA unwinding; G-quadruplex DNA unwinding abolished
Parent terms: is a abnormal chromosome organization
